Organism: Homo sapiens
Source: Rat Genome Database disease ontology annotations
Evidence codes: EXP inferred from experiment; IAGP association of genotype and phenotype

Genes annotated directly (1):
- FBXO7 (F-box protein 7): EXP from CTD PMID:25029497; IAGP from ClinVar; IAGP from OMIM; 11 more

Disease: Parkinson's disease 15
An early-onset Parkinson's disease that has material basis in mutation in the FBXO7 gene on chromosome 22q12.3.
Identifier: DOID:0060372
Synonyms: autosomal recessive early-onset Parkinson's disease 15; autosomal recessive early-onset Parkinson disease 15; pallido-pyramidal disease; pallido-pyramidal syndrome; pallidopyramidal syndrome; PARK15
Parent terms: is a autosomal recessive disease; is a early-onset Parkinson's disease; is a syndrome; is a blepharospasm
